ITPK1-AS1
Homo sapiens, Enrichr library lncHUB lncRNA Co-Expression

Set type: genes whose expression correlates most with the named gene across public RNA-seq samples
Resource: https://amp.pharm.mssm.edu/lnchub/

Genes (100):
- AGO3 (argonaute RISC catalytic component 3)
- ANKAR (ankyrin and armadillo repeat containing)
- ANKRD36 (ankyrin repeat domain 36)
- ANKRD36B (ankyrin repeat domain 36B)
- ANKRD44 (ankyrin repeat domain 44)
- ANKRD61 (ankyrin repeat domain 61)
- ARID1B (AT-rich interaction domain 1B)
- ARID2 (AT-rich interaction domain 2)
- ARL17A (ARF like GTPase 17A)
- ARL17B (ARF like GTPase 17B)
- ATAD2B (ATPase family AAA domain containing 2B)
- ATXN3 (ataxin 3)
- BAZ2B (bromodomain adjacent to zinc finger domain 2B)
- BDP1 (BDP1 general transcription factor IIIB subunit)
- BIRC6 (baculoviral IAP repeat containing 6)
- BRWD1 (bromodomain and WD repeat domain containing 1)
- BTBD18 (BTB domain containing 18)
- C11orf65 (chromosome 11 open reading frame 65)
- C6orf163 (chromosome 6 open reading frame 163)
- CD160 (CD160 molecule)
- EBLN2 (endogenous Bornavirus like nucleoprotein 2)
- ETDC (embryonic testis differentiation homolog C)
- GCNT7 (glucosaminyl (N-acetyl) transferase family member 7)
- GDAP2 (ganglioside induced differentiation associated protein 2)
- GPATCH2L (G-patch domain containing 2 like)
- GPR18 (G protein-coupled receptor 18)
- GPR52 (G protein-coupled receptor 52)
- HAPSTR1 (HUWE1 associated protein modifying stress responses)
- HELB (DNA helicase B)
- HELZ (helicase with zinc finger)
- HMBOX1 (homeobox containing 1)
- HYCC2 (hyccin PI4KA lipid kinase complex subunit 2)
- INO80D (INO80 complex subunit D)
- INTS6 (integrator complex subunit 6)
- KCNRG (potassium channel regulator)
- KMT2C (lysine methyltransferase 2C)
- LCOR (ligand dependent nuclear receptor corepressor)
- LRRC37A (leucine rich repeat containing 37A)
- MBD5 (methyl-CpG binding domain protein 5)
- MYSM1 (Myb like, SWIRM and MPN domains 1)
- N4BP2L2 (NEDD4 binding protein 2 like 2)
- NFAT5 (nuclear factor of activated T cells 5)
- NKTR (natural killer cell triggering receptor)
- NUTM2G (NUT family member 2G)
- OCLM
- PBOV1 (prostate and breast cancer overexpressed 1)
- PHC3 (polyhomeotic homolog 3)
- PHIP (PHIP subunit of CUL4-Ring ligase complex)
- POU2F1 (POU class 2 homeobox 1)
- POU5F2 (POU domain class 5, transcription factor 2)
- PROX2 (prospero homeobox 2)
- PRSS48 (serine protease 48)
- PUS7L (pseudouridine synthase 7 like)
- RBM15 (RNA binding motif protein 15)
- RC3H1 (ring finger and CCCH-type domains 1)
- SHPRH (SNF2 histone linker PHD RING helicase)
- SLC60A2 (solute carrier family 60 member 2)
- SMG1 (SMG1 nonsense mediated mRNA decay associated PI3K related kinase)
- SPATA31G1 (SPATA31 subfamily G member 1)
- SPDYE1 (speedy/RINGO cell cycle regulator family member E1)
- SPDYE16 (speedy/RINGO cell cycle regulator family member E16)
- SPDYE2 (speedy/RINGO cell cycle regulator family member E2)
- SPDYE21 (speedy/RINGO cell cycle regulator family member E21)
- SPDYE2B (speedy/RINGO cell cycle regulator family member E2B)
- SPDYE5 (speedy/RINGO cell cycle regulator family member E5)
- SPDYE6 (speedy/RINGO cell cycle regulator family member E6)
- SPDYE9 (speedy/RINGO cell cycle regulator family member E9)
- SREK1 (splicing regulatory glutamic acid and lysine rich protein 1)
- TAS2R13 (taste 2 receptor member 13)
- TAS2R19 (taste 2 receptor member 19)
- TAS2R20 (taste 2 receptor member 20)
- TAS2R3 (taste 2 receptor member 3)
- TAS2R30 (taste 2 receptor member 30)
- TAS2R31 (taste 2 receptor member 31)
- TAS2R4 (taste 2 receptor member 4)
- TAS2R43 (taste 2 receptor member 43)
- TAS2R46 (taste 2 receptor member 46)
- TAS2R50 (taste 2 receptor member 50)
- TET2 (tet methylcytosine dioxygenase 2)
- TMPPE (transmembrane protein with metallophosphoesterase domain)
- TNRC6B (trinucleotide repeat containing adaptor 6B)
- TRIM13 (tripartite motif containing 13)
- TSSK4 (testis specific serine kinase 4)
- TYW5 (tRNA-yW synthesizing protein 5)
- UBN2 (ubinuclein 2)
- USF3 (upstream transcription factor family member 3)
- USP45 (ubiquitin specific peptidase 45)
- VPS13A (vacuolar protein sorting 13 homolog A)
- VPS13B (vacuolar protein sorting 13 homolog B)
- VPS13C (vacuolar protein sorting 13 homolog C)
- ZBTB37 (zinc finger and BTB domain containing 37)
- ZNF207 (zinc finger protein 207)
- ZNF26 (zinc finger protein 26)
- ZNF451 (zinc finger protein 451)
- ZNF460 (zinc finger protein 460)
- ZNF518A (zinc finger protein 518A)
- ZNF782 (zinc finger protein 782)
- ZNF808 (zinc finger protein 808)
- ZNF81 (zinc finger protein 81)
- ZNF852 (zinc finger protein 852)
